Set: kinetochore assembly (GO:0051382)
Species: Caenorhabditis elegans
Database: WormEnrichr library GO Biological Process AutoRIF Predicted zscore
Set type: genes predicted for the term from their co-expression with genes already linked to it

Genes (200):
ani-1, apc-1, apc-17, apr-1, ari-1.4, aspm-1, athp-1, athp-2, bltp-2, bmk-1, brf-1, C08F8.3, C28A5.1, C28A5.2, C32D5.10, C49F5.6, C50B6.3, C50F2.2, ccep-97, cdc-5L, cdk-1, cec-6, citk-2, cku-70, cpb-3,
crml-1, ctf-4, cyk-4, D1044.6, dna-2, dnsn-1, drp-1, drsh-1, dsh-2, duo-1, duo-3, dut-1, ect-2, efl-1, egg-4, egg-5, egg-6, emb-5, ergo-1, eri-1, F26G1.1, F33E11.3, F54E12.2, F56C9.6, F56D2.2,
F59E12.1, fcd-2, gld-3, gldr-2, glh-3, glp-1, gon-4, gpr-2, gsox-1, H04D03.2, hat-1, hcf-1, hcp-1, hcp-2, hcp-4, hcp-6, herd-1, heri-1, him-1, him-17, hira-1, hrde-1, hrpk-2, hsr-9, htp-3,
icp-1, ifet-1, imb-2, ints-2, ints-7, isw-1, K12D12.5, klc-1, klp-18, klp-19, let-99, lex-1, lin-35, lin-5, maph-1.2, mat-1, mbtr-1, mcm-10, mcm-2, mcm-3, mcm-4, mcm-6, mcm-7, meg-4, mel-28,
memi-1, memi-2, mes-4, met-2, mip-1, mip-2, morc-1, mre-11, msh-2, msh-6, mtr-4, mus-101, mut-7, nasp-2, nefr-1, nemp-1, nmy-2, nop-1, nos-1, npp-10, npp-14, npp-15, npp-21, npp-3, npp-5,
npp-6, npp-8, ntl-2.2, orc-1, orc-4, orc-5, par-3, pash-1, pid-2, pid-5, pig-1, plk-1, pold-1, pole-1, prg-1, R09A8.2, R119.1, R144.10, rcor-1, rga-3, rif-1.1, rmh-1, rnr-1, rod-1, rpn-2,
rtel-1, sas-1, scc-1, scc-3, sep-1, set-21, set-24, set-9, sftb-1, sin-3, smc-3, smc-4, smc-5, smc-6, smgl-2, snpc-4, spd-2, spd-5, spt-16, srgp-1, sumv-1, sun-1, swsn-2.2, T05F1.2, T07C4.3,
T16G12.6, T24D1.2, T26A5.2, tbcd-1, tim-1, top-2, trcs-2, ubq-1, ubr-5, ulp-1, ulp-2, unc-71, wago-1, wdr-5.3, wee-1.3, Y119C1A.1, Y14H12B.2, Y24F12A.1, Y48G1C.8, Y53F4B.9, ythc-2, zen-4, ztf-20, zyg-12, zyg-9
